Disease: male infertility due to acephalic spermatozoa
Species: Danio rerio
Database: Alliance of Genome Resources disease annotations
Description: A spermatogenic failure characterized by male infertility caused by a majority of spermatozoa lacking heads.
Identifier: DOID:0112311
Synonyms: acephalic spermatozoa syndrome
Parent terms: is a spermatogenic failure
Child terms with annotated genes: spermatogenic failure 21 (1); spermatogenic failure 26 (1)
Evidence codes: IEA electronic annotation

Associated genes (1):
- cntrob (centrobin, centriole duplication and spindle assembly protein): implicated via orthology, IEA based on Cntrob (Rno)

Further genes annotated to more specific terms (2):
brdt tsga10
